GO term: nuclear stress granule
Species: Mus musculus
Database: Gene Ontology annotations
Description: A dense aggregation in the nucleus composed of proteins and RNAs that appear when the cell is under stress.
Identifier: GO:0097165
Parent terms: is a nuclear ribonucleoprotein granule
Aspect: cellular component
Evidence codes: IDA direct assay; IEA electronic annotation; ISO sequence orthology; ISS sequence or structural similarity

Genes annotated directly (4):
- Tia1 (cytotoxic granule-associated RNA binding protein 1): located in, IDA PMID:22022532; IEA; ISO PMID:21984414
- Dhx9 (DExH-box helicase 9): located in, ISS; ISO
- Rbfox1 (RNA binding protein, fox-1 homolog (C. elegans) 1): is active in, ISO | located in, ISO
- Sumo1 (small ubiquitin-like modifier 1): located in, ISS; ISO

Genes annotated directly: located in, ISS; IEA; ISO (4):
- Eif4a1 (eukaryotic translation initiation factor 4A1)
- Hsf1 (heat shock factor 1)
- Pkp1 (plakophilin 1)
- Sympk (symplekin)
